Relations of Homo sapiens COL8A1 in MSigDB transcription factor motif sets, through Pathway Commons

COL8A1 has its expression controlled by FOXO3; FOXO4; HNF4A; MEF2A; MYOD1; POU2F1; SRF; TCF3; ZEB1; ZHX2.